Organism: Homo sapiens
Source: Harmonizome dataset GO Biological Process Annotations 2025
Set type: biological process
Association: gene-biological process associations from curated gene annotations
Measurement: association by literature curation

Genes (12):
- RAB33B (RAB33B, member RAS oncogene family)
- SNCA (synuclein alpha)
- SMCR8 (SMCR8-C9orf72 complex subunit)
- WDR41 (WD repeat domain 41)
- VPS4B (vacuolar protein sorting 4 homolog B)
- STXBP6 (syntaxin binding protein 6)
- ANXA1 (annexin A1)
- C9orf72 (C9orf72-SMCR8 complex subunit)
- IL1RAPL1 (interleukin 1 receptor accessory protein like 1)
- ATP9A (ATPase phospholipid transporting 9A)
- PRKN (parkin RBR E3 ubiquitin protein ligase)
- RAB7A (RAB7A, member RAS oncogene family)

Set: negative regulation of exocytosis
Any process that stops, prevents, or reduces the frequency, rate or extent of exocytosis. (Gene Ontology, GO_0045920)
Link: http://amigo.geneontology.org/amigo/term/GO:0045920
